TG(18:1(11Z)/22:4(7Z,10Z,13Z,16Z)/18:1(11Z))
Homo sapiens, Harmonizome dataset HMDB Metabolites of Enzymes

Link: http://www.hmdb.ca/metabolites/HMDB49513
Set type: metabolite
Association: protein-metabolite associations by manual literature curation
Measurement: association by literature curation

Genes (34):
- APOA1 (apolipoprotein A1)
- APOA4 (apolipoprotein A4)
- APOA5 (apolipoprotein A5)
- APOB (apolipoprotein B)
- APOC3 (apolipoprotein C3)
- APOE (apolipoprotein E)
- CD36 (CD36 molecule (CD36 blood group))
- CEL (carboxyl ester lipase)
- CES1 (carboxylesterase 1)
- CETP (cholesteryl ester transfer protein)
- CPT1A (carnitine palmitoyltransferase 1A)
- CPT1B (carnitine palmitoyltransferase 1B)
- CPT2 (carnitine palmitoyltransferase 2)
- DGAT1 (diacylglycerol O-acyltransferase 1)
- DGAT2 (diacylglycerol O-acyltransferase 2)
- LIPA (lipase A, lysosomal acid type)
- LIPC (lipase C, hepatic type)
- LIPE (lipase E, hormone sensitive type)
- LIPF (lipase F, gastric type)
- LIPG (lipase G, endothelial type)
- LPL (lipoprotein lipase)
- MGLL (monoglyceride lipase)
- MOGAT1 (monoacylglycerol O-acyltransferase 1)
- MOGAT2 (monoacylglycerol O-acyltransferase 2)
- MOGAT3 (monoacylglycerol O-acyltransferase 3)
- MTTP (microsomal triglyceride transfer protein)
- P4HB (prolyl 4-hydroxylase subunit beta)
- PLB1 (phospholipase B1)
- PNLIP (pancreatic lipase)
- PNLIPRP1 (pancreatic lipase related protein 1)
- PNLIPRP2 (pancreatic lipase related protein 2 (gene/pseudogene))
- PNPLA3 (patatin like domain 3, 1-acylglycerol-3-phosphate O-acyltransferase)
- PNPLA4 (patatin like domain 4, phospholipase and triacylglycerol lipase)
- SLC27A1 (solute carrier family 27 member 1)
